MW Enzyme Metabolite Associations
Organism: Homo sapiens
Source: Harmonizome
Biomolecular interactions between metabolites and proteins curated from experimental studies

CYP2E1, CYP3A4 (p-Hydroxyfelbamate)
AKR1B1, AKR1B10 (Xylose; An aldopentose, found in the embryos of most edible plants and used in medicine to test for malabsorption by administration in water to the patient. (Chemical Entities of Biological Interest Ontology, CHEBI_18222))
UXS1 (UDP-D-Xylose)
AFMID, KYNU (Formylanthranilic acid)
CAT (Cinnavalininate; A phenoxazine that has formula C14H8N2O6. (Chemical Entities of Biological Interest Ontology, CHEBI_3715))
CYP1A2, CYP2A6, CYP2A7, NAT1, NAT2, SORD (Paraxanthine)
GOT1, GOT2, MDH1, MDH2 (3-Sulfopyruvate)
SI (Isomaltose; A glycosylglucose consisting of two D-glucopyranose units connected by an alpha-(1->6)-linkage. (Chemical Entities of Biological Interest Ontology, CHEBI_28189))
AKR1B1, AKR1B10, SORD (Xylitol)
AOC1, HNMT, MAOA, MAOB (1-Methylhistamine)
INMT (N-Methylserotonin; A member of the class of tryptamines that is serotonin in which one of the hydrogens attached to the primary amino group is replaced by a methyl group. (Chemical Entities of Biological Interest Ontology, CHEBI_48294))
AADAT, KMO, KYAT1, KYAT3, KYNU (Hydroxykynurenine)
AKR1A1 (Gulonic acid; A hexonic acid formed by oxidising the aldehyde group of gulose to a carboxylic acid group. (Chemical Entities of Biological Interest Ontology, CHEBI_24462))
HSD3B1, HSD3B2 (Androstenediol)
GALK1, GALT (Galactose 1-phosphate)
GLA (Melibiose; A glycosylglucose formed by an alpha-(1->6)-linkage between D-galactose and D-glucose. (Chemical Entities of Biological Interest Ontology, CHEBI_28053))
MAOA, MAOB (3-Hydroxykynurenamine; A hydroxykynurenamine that has formula C9H12N2O2. (Chemical Entities of Biological Interest Ontology, CHEBI_27421))
ASAH1, ASAH2 (Phytoceramide)
CYP27A1, SLC27A5 (Coprocholic acid)
GLYAT (Hippuric acid)
CES1, NAT1, NAT2 (Acetylisoniazid)
DHCR24, DHCR7, SC5D (7-Dehydrocholesterol)
BHMT, DMGDH (Dimethylglycine)
CYP24A1, CYP27B1, CYP2R1 (25-Hydroxyvitamin D3)
CYP1A1, CYP1A2, CYP2E1 (1-Nitronaphthalene; A mononitronaphthalene substituted by a nitro group at position 1. (Chemical Entities of Biological Interest Ontology, CHEBI_34104))
COMT, MAOA, MAOB (L-Normetanephrine)
KDSR, SPTLC1, SPTLC2 (3-Ketosphinganine)
CYP3A4 (alpha-Hydroxytamoxifen)
HSD11B1, HSD11B2 (11-Dehydrocorticosterone; An 11-oxo steroid that is corticosterone in which the hydroxy substituent at the 11beta position has been oxidised to give the corresponding ketone. (Chemical Entities of Biological Interest Ontology, CHEBI_78600))
CAD (Carbamoylaspartate)
